Organism: Homo sapiens
Source: miEAA, miRPathDB GO Biological process mature

microRNAs (1):
hsa-miR-193b-3p

microRNA set: glycine betaine biosynthetic process from choline
